Disease: Joubert syndrome 15
Species: Xenopus tropicalis
Database: Alliance of Genome Resources disease annotations
Description: A Joubert syndrome characterized by ataxia, hypotonia, delayed psychomotor development, and variable mental retardation that has material basis in homozygous mutation in the CEP41 gene on chromosome 7q32.
Identifier: DOID:0110984
Synonyms: JBTS15
Parent terms: is a Joubert syndrome; is a digenic disease; is a intellectual disability
Evidence codes: IEA electronic annotation

Associated genes (1):
- cep41 (centrosomal protein 41kDa): implicated via orthology, IEA based on CEP41 (Hsa)
